microRNA: mmu-miR-3083-3p
Species: Mus musculus
Database: DIANA-TarBase v9

Targets supported by HITS-CLIP (2):
- Ccnd2 (cyclin D2)
- Ash1l (ASH1 like histone lysine methyltransferase)
